site of double-strand break (GO:0035861)
Rattus norvegicus, miEAA, GO Annotations indirect mature

microRNAs (7):
- rno-miR-30a-5p
- rno-miR-7a-5p
- rno-miR-34a-5p
- rno-miR-7b
- rno-miR-181a-5p
- rno-miR-30c-5p
- rno-miR-30b-5p
